# testosterone 17-beta-dehydrogenase (NADP+) activity (GO:0047045)

Organism: Homo sapiens
Source: miEAA, GO Annotations indirect mature

microRNAs (3):
hsa-miR-26b-5p, hsa-miR-335-5p, hsa-miR-181a-5p
